Transcription factor: HOXC12 (homeobox C12)
Species: Homo sapiens
Database: ChEA3 tissue library, lymphatic
Content: genes co-expressed with the factor in samples of this tissue

Co-expressed genes (300):
CNN1, ACTG2, JPH2, DES, NPAS4, TMEM35A, PNCK, KCNS2, DAB1, RASL12, CSRP1, RBM24, TENT5B, CASQ2, ATP1A2, PDLIM3, NTRK3, TPM2, CAP2, MYLK, KCNMB1, DSTN, APOLD1, DNAJB5, EDIL3,
PDZRN4, OSR2, ACTA2, RAB9B, PHYHIP, SLC26A10P, HTR2A, SPEG, HAPLN2, RP11-309L24.6, ATF3, MYH11, LMOD1, NEXN, IRAG1, DCAF12L2, HSPB3, KLF4, RP11-481H12.1, PLN, FILIP1L, SORBS1, PPP1R12B, RPE65, SLMAP,
DTNA, NXPH3, DOK5, TMEM47, CRYAB, SGCA, OXGR1, RPRM, ANGPTL1, MAOB, PPP1R14A, ID4, DBNDD2, TPM1, MYLKP1, CFL2, PI15, DMRT3, THBD, PRKAA2, TRPC4, ADAMTS1, GSTA3, MYOCD, SH3BGR,
MFAP4, CSDC2, SCUBE3, RERG, BAG2, SBSPON, MSRB3, TCEAL1, HEY2, CCDC3, NTN1, RIPPLY2, ADAM33, FZD7, PLCB4, SYNM, FXYD1, SERTAD1, ACKR3, HPSE2, PRELP, HMGCLL1, HOXC10, SCN3B, HSPB8,
AOC3, TMOD1, APCDD1, FILIP1, SYNPO2, ADCY5, PDZRN3, ADGRL3, PARM1, GNAL, GASK1A, EGR1, CFD, CXCL2, PLA2G5, AC092718.1, HSPB7, LNP1, ANO1, RAB23, TGFB3, LHFPL6, MT1M, SLC25A4, CKMT2,
HSPB2, FMOD, FHL1, NR4A1, SYNDIG1, NDN, TUBAL3, GARNL3, CCN3, MUSTN1, KLF9, CPE, PGM5, ECM2, MYOC, GLT8D2, TCEAL4, ANKRD29, FABP3, BCL2L2, HSPB2-C11orf52, CLEC3B, ITIH5, SOD3, PTGS2,
SCRG1, TCEAL3, GSC, TAGLN, DNAJC18, HR, KCNH2, FHL2, NPTN, RRAD, CCN5, LGI3, ALDH1B1, SMTN, TEAD3, CDC37L1, SMIM10, KANK2, TTLL7, C1QTNF2, INMT, SMOC2, PYGB, COPZ2, TMEM252,
DPT, NECAB1, MLF1, MXRA8, SGCD, HIGD1AP11, PDLIM7, NFIL3, TNXB, PLAC9, PALM, SGCE, SELENOM, C1QTNF1, CPXM2, ITGA7, RNF180, SELP, ITGA8, PLA2G4A, REEP1, RP11-136C24.3, HOXC6, PALLD, NBL1,
HADHAP1, RND3, OGN, RCAN1, NRN1, RBPMS, PDE5A, LMX1A, CPED1, PLPP3, MGP, KLF11, CRTAP, MXRA7, CKB, RPL9P31, SFRP1, GSTM5, MYL9, H1-9P, AC013461.1, HMCN2, ENTREP1, SELENOW, C11orf96,
CHSY1, CSRNP1, TPPP3, SBDS, LGALSL, SPARCL1, CDK15, FERMT2, COX7A1, PODN, PCDHB4, OSBPL1A, HRCT1, FHL5, IL33, GSTM3, EN1, RAMP2, TRIB1, GAS6, COL4A6, KIF13A, SCARA5, FAM180B, PTGIS,
GSN, CTSK, RXRG, GINM1, LEFTY2, RAMP3, LGI4, PDGFC, NTSR2, C1QTNF7, EBF2, ANGPTL5, OMD, IGFBP6, ASB5, AQP1, GADD45B, ARL2, ERLEC1, NDUFS4, SLC25A47, EMP1, FBLN7, BCHE, PCDHB7,
SMARCD3, MYRFL, PDK4, SHOX2, DPYSL3, TNMD, IL6, LRIG3, DLC1, ALDH1A2, THBS4, AC108448.2, ROBO3, TAMALIN, TCEAL7, FUNDC2, TGFB1I1, KCNAB1, RCAN2, CSGALNACT1, MFAP5, DEPP1, RIIAD1, NMNAT2, PWWP3B
